Gene list: negative regulation of cell migration (GO:0030336)
Species: Caenorhabditis elegans
Database: WormEnrichr library GO Biological Process AutoRIF Predicted zscore
Set type: genes predicted for the term from their co-expression with genes already linked to it

Genes (200):
ZC190.4 zfp-1 syd-1 ttyh-1 frm-3 attf-4 fmi-1 syg-2 tpa-1 somi-1 unc-36 hlb-1 cfi-1 arrd-25 che-3 unc-44 nlr-1 C17H11.6 kin-20 dys-1 F38B6.6 apb-1 unc-73 cbp-1 F57A8.1
clc-6 eva-1 ctn-1 unc-5 egl-19 dip-2 daf-19 F32B5.7 bug-1 F46H5.4 unc-6 wrk-1 unc-82 agr-1 vab-3 F54E4.3 madd-2 hif-1 nsy-1 ddr-2 lin-14 toca-1 ncam-1 ptp-1 din-1
uig-1 Y97E10AR.1 Y67D8C.9 F11D5.1 scd-1 egl-44 deb-1 chd-7 ldb-1 ttx-1 shn-1 hda-4 acy-3 kal-1 rgl-1 ceh-20 syd-9 zag-1 klc-2 ephx-1 K09F5.6 W06H8.6 asd-2 bicd-1 R03H10.2
ten-1 hlh-30 F26F12.3 ebax-1 rig-1 unc-83 tmc-2 T13H5.1 dpy-21 sup-37 grdn-1 ncx-3 rsf-1 Y64G10A.7 zoo-1 cdh-1 ZK287.1 wdfy-3 efn-2 C35E7.4 nrx-1 rig-3 lin-17 magi-1 dyc-1
clc-8 T14B1.1 ltd-1 unc-103 pes-4 gpb-1 pitp-1 F33G12.6 rpm-1 F10G8.8 jmjd-3.1 bam-2 frm-5.1 fmil-1 sma-9 dep-1 fln-2 slo-1 inx-1 magu-2 ddr-1 plx-2 egl-30 nhr-1 jph-1
tln-1 aex-3 C11E4.6 F53B3.5 rrc-1 M02E1.1 zfh-2 unc-70 sup-12 gogo-1 gid-2 unc-112 sdn-1 ftt-2 syd-2 W03G11.4 mig-15 cdh-9 ptp-3 ctbp-1 smp-1 sax-3 snf-1 myrf-2 F57G12.1
ttbk-7 exc-7 let-526 frm-7 F25F8.1 set-19 dsh-1 pros-1 C16H3.3 acy-1 lin-59 T28D6.4 max-1 dlg-1 miz-1 jac-1 mig-10 C02B10.3 F42C5.9 afd-1 sad-1 atgp-1 T19C3.4 spc-1 unc-115
unc-1 ajm-1 unc-33 spv-1 dpy-27 sem-4 F52G3.1 ptrn-1 Y39G10AR.11 blmp-1 chts-1 B0198.3 alg-1 F47G4.4 unc-2 syg-1 inx-5 tag-278 F43B10.1 rgs-6 F14B8.5 pha-4 apa-2 apl-1 lrch-1
